# SNARE complex disassembly (GO:0035494)

Organism: Homo sapiens
Source: miEAA, GO Annotations indirect mature

microRNAs (15):
hsa-miR-215-5p, hsa-miR-92a-3p, hsa-miR-19b-3p, hsa-miR-192-5p, hsa-miR-100-5p, hsa-miR-218-5p, hsa-miR-877-3p, hsa-miR-103a-3p, hsa-miR-92b-3p, hsa-miR-16-5p, hsa-miR-205-5p, hsa-miR-193b-3p, hsa-miR-32-5p, hsa-miR-19a-3p, hsa-miR-26b-5p
